# CD34+ thymocyte, Thymus

Organism: Homo sapiens
Source: CellMarker 2.0
Tissue: Thymus
Condition: normal

Marker genes (5):
- CD34 (CD34 molecule): experiment (PMID 32849574)
- CD44 (CD44 molecule (IN blood group)): experiment (PMID 32849574)
- CD5 (CD5 molecule): experiment (PMID 32849574)
- CD7 (CD7 molecule): experiment (PMID 32849574)
- IL3RA (interleukin 3 receptor subunit alpha): reported as CD123; experiment (PMID 32849574)

Papers: Conventional and Computational Flow Cytometry Analyses Reveal Sustained Human Intrathymic T Cell Development From Birth Until Puberty. Frontiers in immunology 2020 (PMID 32849574)
